hindgut morphogenesis
Homo sapiens, Gene Ontology annotations

The process in which the anatomical structures of the hindgut are generated and organized.

Identifier: GO:0007442
Parent terms: is a anatomical structure morphogenesis; part of digestive tract morphogenesis; part of hindgut development
Child terms with annotated genes: embryonic hindgut morphogenesis (3)
Aspect: biological process
Evidence codes: ISS sequence or structural similarity

Genes annotated directly (1):
- GLI2 (GLI family zinc finger 2): involved in, ISS

Further genes annotated to more specific terms (3):
DACT1 HOXA13 HOXD13
